# ABCC9

Organism: Homo sapiens
Source: Harmonizome dataset Pathway Commons Protein-Protein Interactions
Set type: interacting protein
Association: protein-protein associations from low-throughput or high-throughput protein-protein interaction data
Measurement: association by data aggregation

ATP-binding cassette, sub-family C (CFTR/MRP), member 9. The protein encoded by this gene is a member of the superfamily of ATP-binding cassette (ABC) transporters. ABC proteins transport various molecules across extra- and intra-cellular membranes. ABC genes are divided into seven distinct subfamilies (ABC1, MDR/TAP, MRP, ALD, OABP, GCN20, White). This protein is a member of the MRP subfamily which is involved in multi-drug resistance. This protein is thought to form ATP-sensitive potassium channels in cardiac, skeletal, and vascular and non-vascular smooth muscle. Protein structure suggests a role as the drug-binding channel-modulating subunit of the extra-pancreatic ATP-sensitive potassium channels. Mutations in this gene are associated with cardiomyopathy dilated type 1O. Alternative splicing results in multiple transcript variants. [provided by RefSeq, Apr 2011] (NCBI Entrez Gene Database, 10060)

Genes (16):
NCOA6, PPARGC1A, HNF1A, MED1, NCOA1, TGS1, EP300, EEF1G, MED24, CREBBP, GET1, LDHA, KCNJ8, KCNJ11, STX1A, PPARA

Link: http://www.ncbi.nlm.nih.gov/gene/10060
